Organism: Danio rerio
Source: Gene Ontology annotations
Aspect: biological process
Evidence codes: IMP mutant phenotype

Genes annotated directly (3):
- opa1 (OPA1 mitochondrial dynamin like GTPase): acts upstream of or within, IMP PMID:25022898
- icam3 (intercellular adhesion molecule 3): acts upstream of or within, IMP PMID:29777134
- cmlc1 (cardiac myosin light chain-1): acts upstream of or within, IMP PMID:18343897

Further genes annotated to more specific terms (2):
myh7, mylk3

GO term: ventricular cardiac muscle cell development
The process whose specific outcome is the progression of a ventricular cardiac muscle cell over time, from its formation to the mature state. Cardiac muscle cells are striated muscle cells that are responsible for heart contraction. The ventricle is the part of the heart that pumps blood out of the organ.
Identifier: GO:0055015
Synonyms: ventricular cardiomyocyte development; ventricular heart muscle cell development
Parent terms: is a cardiac muscle cell development; part of ventricular cardiac muscle cell differentiation
Child terms with annotated genes: ventricular cardiac myofibril assembly (3)
